# ligand-gated channel activity

Organism: Drosophila melanogaster
Source: Gene Ontology annotations
Aspect: molecular function
Evidence codes: ISM sequence model

Enables the transmembrane transfer of a solute by a channel that opens when a specific ligand has been bound by the channel complex or one of its constituent parts.

Genes annotated directly (10):
- Grl36a (Gustatory receptor-like 36a): enables, ISM PMID:36803935
- Grl36b (Gustatory receptor-like 36b): enables, ISM PMID:36803935
- Grl40a (Gustatory receptor-like 40a): enables, ISM PMID:36803935
- Grl43a (Gustatory receptor-like 43a): enables, ISM PMID:36803935
- Grl58a (Gustatory receptor-like 58a): enables, ISM PMID:36803935
- Grl62a (Gustatory receptor-like 62a): enables, ISM PMID:36803935
- Grl62b (Gustatory receptor-like 62b): enables, ISM PMID:36803935
- Grl62c (Gustatory receptor-like 62c): enables, ISM PMID:36803935
- Grl65a (Gustatory receptor-like 65a): enables, ISM PMID:36803935
- GrlHz (Gustatory receptor-like Holozoa): enables, ISM PMID:36803935

Further genes annotated to more specific terms (273):
Or83c, Or23a, Gr47a, Or43a, SecCl, Ir76b, Gr93a, Ir94h, Ir8a, Ir75a, Ir51b, Gr64f, Or59a, Ir100a, Gr93c, Or74a, Ir11a, pain, Gr39a, Gr59f, ppk27, Gr39b, Trpm, Gr59c, Or1a,
Ir85a, Gr22d, Ir94b, Or98b, Gr36b, Or43b, Gr68a, ppk20, CG6927, CG42260, Gr32a, Or88a, Gr59a, Gr85a, Grik, GluClalpha, Gr22c, ppk12, Orco, Or71a, Or56a, Ir20a, Or92a, ppk15, CG11155,
Ir75c, Ir87a, ppk10, ppk, nAChRalpha1, Ir7d, Or49b, Ir67a, Ekar, Ir60a, CG3638, Or67a, Gr28a, GluRIIE, Or85c, Gr22a, Ir56a, Or49a, Ir93a, Ir7c, Nach, Ir56c, ppk17, Gr77a, Gr22f,
Or24a, Ir48c, Ir92a, Or33c, Ir10a, wwk, Gr22e, Gr8a, Ir94f, Or22a, nAChRalpha7, Gr93d, ppk7, Gr98b, Ir94d, Or9a, Gr47b, Nmdar2, Ir7g, ppk5, Or30a, Gr98c, Or85f, CG8916, Ir7a,
Or47b, Gr61a, Or59b, slo, Or47a, Or65b, Ir31a, Gr36a, ort, Or45a, ppk11, Gr21a, Ir40a, Gr64a, Grd, Or7a, ppk18, sei, CngA, Ir84a, Gr93b, Or19b, Or22c, Ir21a, nAChRbeta3,
Or67c, ppk31, nAChRbeta2, Gr89a, Gr59b, Ir67c, Or33a, nAChRalpha5, Gr10b, Ir94e, Or33b, Or85a, nAChRalpha6, Ir7f, ppk28, Gr63a, Or69a, Gr66a, ppk25, ppk23, Irk1, Or83a, alka, ppk21, Or65a,
Ir64a, Itpr, Ir52b, Ir47a, Gr58c, ppk22, GluRIIC, pHCl-2, Ir68b, Gr28b, ppk6, GluRIIA, ppk13, Gr92a, Ir94c, Or85d, GluRIB, nAChRalpha2, Gr43a, Gr57a, Ir56b, CngB, GluRIID, ppk29, RyR,
Gr97a, Or45b, Ir76a, Or98a, Or85e, ppk16, Or65c, Ir60b, ppk3, Ir54a, ppk19, Gr58a, Or94a, Gr10a, Or94b, Gr22b, Gr5a, Or67b, CG10353, Gr23a, ppk30, Rdl, Cngl, SK, Ir52d,
Ir41a, Ir60e, Best1, SLO2, Ir52a, nAChRalpha3, rpk, Recs1, Gr64d, Gr64e, ppk9, Gr98a, Or2a, ppk14, subdued, Ir75d, Or42a, ppk26, Ir94a, Ir7e, Gr2a, Irk3, Or42b, Ir60d, Gr64c,
ppk8, Or35a, Or13a, Gr33a, CG6938, Lcch3, Gr94a, KaiR1D, GluRIA, Ir52c, Or63a, GluRIIB, Gr9a, Or19a, tty, Ir75b, Or82a, Or67d, pHCl-1, Ir68a, Irk2, HisCl1, CG42638, ppk24, Ir48b,
Trpml, Ir94g, Or10a, Ir56d, Ir7b, Ir67b, Ir25a, nAChRalpha4, Gr36c, Ir62a, Gr59d, TrpA1, NtR, Or22b, Gr64b, Gr98d, nAChRbeta1, Or85b, Nmdar1, Gr58b, Gr59e, Tmem63, clumsy

Identifier: GO:0022834
Parent terms: is a gated channel activity
Child terms with annotated genes: ligand-gated monoatomic ion channel activity (273); transmitter-gated channel activity (38); monoatomic ion-gated channel activity (7); intracellularly calcium-gated channel activity (7)
